Set: transition metal ion binding
Species: Homo sapiens
Database: Harmonizome dataset GO Molecular Function Annotations 2023
Description: Interacting selectively and non-covalently with a transition metal ions; a transition metal is an element whose atom has an incomplete d-subshell of extranuclear electrons, or which gives rise to a cation or cations with an incomplete d-subshell. Transition metals often have more than one valency state. Biologically relevant transition metals include vanadium, manganese, iron, copper, cobalt, nickel, molybdenum and silver. (Gene Ontology, GO_0046914)
Link: http://amigo.geneontology.org/amigo/term/GO:0046914
Set type: molecular function
Association: gene-molecular function associations from curated gene annotations
Measurement: association by literature curation

Genes (457):
ABCE1, ABL1, ABL2, ABO, ACE, ACE2, ACER3, ACMSD, ACO2, ACR, ADA, ADAM30, ADAM33, ADAM8, ADAMDEC1, ADAMTS13, ADAMTS3, ADAMTS4, ADCY2, ADH1A, ADH1B, ADH1C, ADH4, ADH5, ADH6,
ADH7, ADO, ADPRM, AGMO, AIRE, ALAD, ALB, ALKBH8, ALOX15, ALOX15B, ALOX5, ALPI, ALPP, ANG, ANPEP, AOC1, AOC2, AOC3, AOX1, APIP, APOA4, APOBEC3F, APOBEC3G, ARG1, ARG2,
ARHGEF2, ARIH1, ARIH2, ASAH2, ATOX1, ATP13A2, ATP7A, ATP7B, B4GALT1, B4GALT7, BAZ1B, BBOX1, BHMT, BHMT2, BIRC2, BKGD, BLM, BMI1, CA2, CA9, CAD, CALB1, CALR, CBLB, CBLC,
CCS, CD4, CDA, CDADC1, CDIP1, CDO1, CHD3, CHD4, CHMP1A, CHORDC1, CIAPIN1, CLIP1, COA6, COMMD1, COX17, CPA2, CRIP1, CRIP2, CSRP1, CTCF, CUTA, CUTC, CXXC4, CXXC5, CYLD,
CYP2R1, CYP3A4, CZIB, D2HGDH, DBH, DCT, DHH, DHX58, DNAJC24, DOHH, DPEP1, DPF3, DPP3, DPYS, DUSP12, DYRK2, ECE1, EEA1, EGR1, ENDOU, ENPEP, ENPP1, ENPP2, ENPP3, ENPP5,
ENPP7, EPRS1, ERAP1, ERAP2, ESCO1, ETHE1, EXD2, FAM20C, FBXL19, FBXL5, FDX1, FEN1, FNTB, FTH1, FTL, FTMT, GALNT1, GALNT2, GALNT3, GALNT4, GALT, GCH1, GLI2, GLO1, GLRA1,
GPC1, GRIN2A, GRIN2B, GTF2B, GYG1, HDAC10, HDAC4, HEPH, HHIP, HIF1AN, HMGCL, HNRNPC, IDE, IFIH1, IKZF4, IKZF5, IL1A, IMPA1, ISCA2, ISCU, ITGB1BP2, JMJD6, KAT6A, KDM1B, KDM2A,
KDM2B, KDM3A, KDM4A, KDM4C, KDM5A, KDM5B, KDM5C, KDM7A, KLF4, KLF7, KMT2A, KMT2B, KNG1, KPNB1, LACC1, LACTB2, LANCL1, LARGE1, LARGE2, LCN1, LCN2, LIMS1, LITAF, LNPEP, LOC101929989,
LOC440434, LOXL2, LOXL3, LTA4H, LTF, LVRN, MDM2, MDM4, ME1, MEFV, MELTF, MGAT1, MGAT2, MGAT5, MGAT5B, MME, MMP12, MMP13, MMP16, MMP23B, MMP8, MMP9, MNAT1, MORC2, MOXD1,
MOXD2P, MPPE1, MPPED2, MSRB1, MSRB2, MSRB3, MT1A, MT1B, MT1E, MT1F, MT1G, MT1H, MT1L, MT1M, MT1X, MT2A, MT3, MTARC1, MTARC2, MTPAP, MYCBP2, MYRIP, MYT1, NAALADL1, NAPEPLD,
NEK4, NFU1, NOS1, NOS3, NPEPPS, NQO2, NRG1, NSD1, NT5E, NUDT12, NUDT16, NUDT8, P2RX4, PAM, PAPOLA, PAPPA, PAPPA2, PARK7, PARP1, PCK1, PCK2, PDE2A, PDXK, PEX12, PGGT1B,
PHEX, PHF1, PHF14, PHF5A, PHF8, PIAS4, PIM1, PITRM1, PLA2G15, PLOD3, PLSCR1, PLSCR3, POLA1, POLR2L, POMGNT1, PPARG, PPM1M, PRDM2, PRIM1, PRIMPOL, PRKN, PRM2, PRND, PRNP, PTGR2,
PTPN1, QPCT, QPCTL, RABGGTB, RABIF, RAG1, RAG2, RASGRP1, RASSF1, RBAK, RBSN, RC3H1, RCHY1, RGN, RIGI, RIOX1, RNF11, RNF112, RNF125, RNF2, RNF26, RNF5, RNF7, RNF8, RNPEP,
RPH3A, RPS27, RPS29, RXRA, S100A12, S100A13, S100A5, S100A7, S100A8, S100A9, S100B, SAMHD1, SAP30L, SCD, SCO2, SEC23A, SEC24A, SEC24B, SEC24C, SEC24D, SEMG1, SEMG2, SHANK3, SHH, SHMT1,
SHMT2, SIAH1, SIRT2, SIRT3, SIRT5, SIRT6, SKI, SLC11A2, SLC25A16, SLC30A8, SLC31A1, SLC39A4, SLFN13, SLU7, SMAD3, SMPD1, SMPDL3A, SMPDL3B, SNCA, SNCB, SOD1, SOD2, SOD3, SORD, SUV39H2,
TAB2, TAB3, TADA2A, TARS1, TDP2, TES, TET1, TET2, TET3, THAP1, THAP11, TIMM10, TIMM13, TIMM8B, TIMM9, TIMP1, TIMP2, TK1, TMEM163, TNFSF10, TNKS, TNP2, TP53, TRAF7, TRHDE,
TRIM2, TRIM24, TRIM28, TRIM54, TRIM8, TYR, TYW5, UBA5, UHRF1, UPB1, USP16, USP33, WDFY1, WRN, WT1, XPNPEP1, XPNPEP3, XXYLT1, XYLT2, ZACN, ZBTB32, ZCCHC4, ZDHHC15, ZDHHC20, ZEB1,
ZFP37, ZFPL1, ZFPM2, ZFYVE1, ZIM2, ZKSCAN5, ZMYM2, ZMYND11, ZMYND8, ZNF117, ZNF146, ZNF184, ZNF185, ZNF195, ZNF2, ZNF205, ZNF208, ZNF212, ZNF214, ZNF22, ZNF282, ZNF3, ZNF331, ZNF593, ZNF675,
ZNF75D, ZNF8, ZNF84, ZNF90, ZNF91, ZNF92, ZNF93
